Organism: Homo sapiens
Source: DSigDB
Evidence: PubChem bioassay activity

Targets (1):
- CYP1A2 (cytochrome P450 family 1 subfamily A member 2)

Compound: trapidil
